Organism: Homo sapiens
Source: Gene Ontology annotations
Aspect: biological process
Evidence codes: IEA electronic annotation; IMP mutant phenotype

Genes annotated directly (3):
- CTNNB1 (catenin beta 1): involved in, IEA
- MEF2C (myocyte enhancer factor 2C): involved in, IMP PMID:9770491
- WNT3A (Wnt family member 3A): involved in, IEA

Further genes annotated to more specific terms (10):
ACTN3, DLL1, IGF2, LMOD3, MYF5, MYF6, MYOD1, MYOG, NACA, SHOX2

GO term: positive regulation of skeletal muscle tissue development
Any process that activates, maintains or increases the rate of skeletal muscle tissue development.
Identifier: GO:0048643
Synonyms: up regulation of skeletal muscle development; up-regulation of skeletal muscle development; upregulation of skeletal muscle development
Parent terms: is a positive regulation of striated muscle tissue development; is a regulation of skeletal muscle tissue development
Regulates: positively regulates skeletal muscle tissue development
Child terms with annotated genes: positive regulation of skeletal muscle tissue growth (4); positive regulation of skeletal muscle fiber development (7)
